Organism: Homo sapiens
Source: Enrichr library Virus-Host PPI P-HIPSTer 2020
Set type: human proteins that interact, or are predicted to interact, with a virus or viral protein
Resource: http://phipster.org/

Genes (98):
- UBD (ubiquitin like modifier D)
- SUMO2 (small ubiquitin like modifier 2)
- RBMS1 (RNA binding motif single stranded interacting protein 1)
- YWHAB (tyrosine 3-monooxygenase/tryptophan 5-monooxygenase activation protein beta)
- EIF3G (eukaryotic translation initiation factor 3 subunit G)
- RBM6 (RNA binding motif protein 6)
- U2AF2 (U2 small nuclear RNA auxiliary factor 2)
- VARS1 (valyl-tRNA synthetase 1)
- YWHAG (tyrosine 3-monooxygenase/tryptophan 5-monooxygenase activation protein gamma)
- HNRNPM (heterogeneous nuclear ribonucleoprotein M)
- NOL8 (nucleolar protein 8)
- STAT3 (signal transducer and activator of transcription 3)
- LRRK2 (leucine rich repeat kinase 2)
- APP (amyloid beta precursor protein)
- RBM4 (RNA binding motif protein 4)
- CPEB3 (cytoplasmic polyadenylation element binding protein 3)
- PTBP2 (polypyrimidine tract binding protein 2)
- PFAS (phosphoribosylformylglycinamidine synthase)
- SBDS (SBDS ribosome maturation factor)
- CDK2 (cyclin dependent kinase 2)
- TIAL1 (TIA1 cytotoxic granule associated RNA binding protein like 1)
- BOLL (boule RNA binding protein)
- SP1 (Sp1 transcription factor)
- BRDT (bromodomain testis associated)
- BAG3 (BAG cochaperone 3)
- CTNNB1 (catenin beta 1)
- EGFR (epidermal growth factor receptor)
- PABPC1 (poly(A) binding protein cytoplasmic 1)
- SART3 (spliceosome associated factor 3, U4/U6 recycling protein)
- YY1 (YY1 transcription factor)
- FN1 (fibronectin 1)
- RBM45 (RNA binding motif protein 45)
- TP53 (tumor protein p53)
- GART (phosphoribosylglycinamide formyltransferase, phosphoribosylglycinamide synthetase, phosphoribosylaminoimidazole synthetase)
- NPM1 (nucleophosmin 1)
- RNPS1 (RNA binding protein with serine rich domain 1)
- HNRNPR (heterogeneous nuclear ribonucleoprotein R)
- ESR1 (estrogen receptor 1)
- STAT1 (signal transducer and activator of transcription 1)
- HNRNPA1 (heterogeneous nuclear ribonucleoprotein A1)
- HNRNPA2B1 (heterogeneous nuclear ribonucleoprotein A2/B1)
- HNRNPDL (heterogeneous nuclear ribonucleoprotein D like)
- SUPT5H (SPT5 homolog, DSIF elongation factor subunit)
- ELAVL1 (ELAV like RNA binding protein 1)
- VCAM1 (vascular cell adhesion molecule 1)
- B2M (beta-2-microglobulin)
- SYNCRIP (synaptotagmin binding cytoplasmic RNA interacting protein)
- SRC (SRC proto-oncogene, non-receptor tyrosine kinase)
- PABPC4L (poly(A) binding protein cytoplasmic 4 like)
- SFPQ (splicing factor proline and glutamine rich)
- CSNK2A1 (casein kinase 2 alpha 1)
- RBM8A (RNA binding motif protein 8A)
- DYNLL1 (dynein light chain LC8-type 1)
- RBM42 (RNA binding motif protein 42)
- CD8A (CD8 subunit alpha)
- HSP90AA1 (heat shock protein 90 alpha family class A member 1)
- SRSF3 (serine and arginine rich splicing factor 3)
- HNRNPC (heterogeneous nuclear ribonucleoprotein C)
- HNRNPA3 (heterogeneous nuclear ribonucleoprotein A3)
- PABPC5 (poly(A) binding protein cytoplasmic 5)
- YWHAH (tyrosine 3-monooxygenase/tryptophan 5-monooxygenase activation protein eta)
- RBMY1E (RNA binding motif protein Y-linked family 1 member E)
- GRSF1 (G-rich RNA sequence binding factor 1)
- LARP7 (La ribonucleoprotein 7, transcriptional regulator)
- RBM27 (RNA binding motif protein 27)
- ATM (ATM serine/threonine kinase)
- TRIB3 (tribbles pseudokinase 3)
- SYVN1 (synoviolin 1)
- EEF1D (eukaryotic translation elongation factor 1 delta)
- TRAP1 (TNF receptor associated protein 1)
- SREK1 (splicing regulatory glutamic acid and lysine rich protein 1)
- SRSF1 (serine and arginine rich splicing factor 1)
- YWHAQ (tyrosine 3-monooxygenase/tryptophan 5-monooxygenase activation protein theta)
- YWHAE (tyrosine 3-monooxygenase/tryptophan 5-monooxygenase activation protein epsilon)
- RPS20 (ribosomal protein S20)
- BRCA1 (BRCA1 DNA repair associated)
- SRSF10 (serine and arginine rich splicing factor 10)
- GSK3B (glycogen synthase kinase 3 beta)
- TRIM28 (tripartite motif containing 28)
- LILRB1 (leukocyte immunoglobulin like receptor B1)
- PCSK7 (proprotein convertase subtilisin/kexin type 7)
- RPL24 (ribosomal protein L24)
- PTBP1 (polypyrimidine tract binding protein 1)
- NUCLEOLIN (nucleolin multifunctional protein)
- SRSF5 (serine and arginine rich splicing factor 5)
- RBM44 (RNA binding motif protein 44)
- ARHGEF4 (Rho guanine nucleotide exchange factor 4)
- GRB2 (growth factor receptor bound protein 2)
- TTN (titin)
- PUF60 (poly(U) binding splicing factor 60)
- TRNAU1AP (tRNA selenocysteine 1 associated protein 1)
- CELF5 (CUGBP Elav-like family member 5)
- EP300 (EP300 lysine acetyltransferase)
- YWHAZ (tyrosine 3-monooxygenase/tryptophan 5-monooxygenase activation protein zeta)
- NCBP1 (nuclear cap binding protein subunit 1)
- HNRNPA0 (heterogeneous nuclear ribonucleoprotein A0)
- SFN (stratifin)
- RBM38 (RNA binding motif protein 38)

Gene set: Human papillomavirus type 52 early protein (gene: E2)
